GO term: isopentenyl-diphosphate delta-isomerase activity
Species: Mus musculus
Database: Gene Ontology annotations
Description: Catalysis of the reaction: isopentenyl diphosphate = dimethylallyl diphosphate.
Identifier: GO:0004452
Synonyms: isopentenyl-diphosphate D-isomerase activity
Parent terms: is a intramolecular oxidoreductase activity, transposing C=C bonds
Aspect: molecular function
Evidence codes: IBA biological aspect of ancestor; IDA direct assay; IEA electronic annotation; ISO sequence orthology; ISS sequence or structural similarity

Genes annotated directly (2):
- Idi1 (isopentenyl-diphosphate delta isomerase): enables, IDA (part of zymosterol biosynthetic process) PMID:3189812; IDA (part of cholesterol biosynthetic process) PMID:3189812; IDA (part of geranylgeranyl diphosphate biosynthetic process) PMID:3189812; IEA; 3 more
- Idi2 (isopentenyl-diphosphate delta isomerase 2): enables, IEA; ISO; ISS; IBA
